Eosinophilic Myocarditis
Rattus norvegicus, Rat Genome Database disease ontology annotations

Inflammation in the heart muscle that is caused by the infiltration and destructive activity of a type of white blood cell, the eosinophil. (Wikipedia)

Identifier: DOID:9009184
Parent terms: is a myocarditis
Evidence codes: ISO sequence orthology

Genes annotated directly (2):
- Icam1 (intercellular adhesion molecule 1): treatment, ISO PMID:9822282
- Itgb2 (integrin subunit beta 2): treatment, ISO PMID:9822282
